Organism: Homo sapiens
Source: CellMarker 2.0
Tissue: Periodontium
Condition: normal

Marker genes (2):
- MS4A6A (membrane spanning 4-domains A6A): experiment (PMID 35154475)
- S100A9 (S100 calcium binding protein A9): experiment (PMID 35154475)

Cell type: Monocyte, Periodontium
Cell Ontology: CL:0000576
Papers: Single-cell RNA landscape of the osteoimmunology microenvironment in periodontitis. Theranostics 2022 (PMID 35154475)
